nicotinate riboside kinase activity
Xenopus laevis, Gene Ontology annotations

Catalysis of the reaction: N-ribosylnicotinate + ATP = ADP + 2 H+ + nicotinate mononucleotide.

Identifier: GO:0061769
Synonyms: nicotinic acid riboside kinase activity; ribosylnicotinate kinase activity; ribosylnicotinic acid kinase activity
Parent terms: is a kinase activity; is a phosphotransferase activity, alcohol group as acceptor
Aspect: molecular function
Evidence codes: IEA electronic annotation

Genes annotated directly (3):
- nmrk1.L (nicotinamide riboside kinase 1 L homeolog): enables, IEA
- nmrk2.L (nicotinamide riboside kinase 2 L homeolog): enables, IEA
- nmrk2.S (nicotinamide riboside kinase 2 S homeolog): enables, IEA
